Human immunodeficiency virus 1
Homo sapiens, Harmonizome dataset Virus MINT Protein-Virus Interactions

Set type: virus
Association: protein-virus associations from curated protein interaction studies
Measurement: association by literature curation

Genes (11):
- CCNT1 (cyclin T1)
- CD4 (CD4 molecule)
- BTRC (beta-transducin repeat containing E3 ubiquitin protein ligase)
- EP300 (EP300 lysine acetyltransferase)
- HAX1 (HCLS1 associated protein X-1)
- TP73 (tumor protein p73)
- FYN (FYN proto-oncogene, Src family tyrosine kinase)
- LYN (LYN proto-oncogene, Src family tyrosine kinase)
- HCK (HCK proto-oncogene, Src family tyrosine kinase)
- KAT2B (lysine acetyltransferase 2B)
- SRC (SRC proto-oncogene, non-receptor tyrosine kinase)
